Structure: upper arm rest of mesenchyme
Species: Mus musculus
Database: Alliance of Genome Resources curated wild-type expression
Identifier: EMAPA:18433
Parent terms: part of upper arm mesenchyme
Aspect: anatomical structure

Genes expressed here (25):
- Popdc2 (popeye domain containing 2): (TS23, RNA in situ) PMID:21267068
- Bmp4 (bone morphogenetic protein 4): (TS20, RNA in situ) PMID:17481601
- Hoxc10 (homeobox C10): (TS21, RNA in situ) PMID:17481601
- Cyp3a11 (cytochrome P450, family 3, subfamily a, polypeptide 11): (TS23, RNA in situ) PMID:21267068
- Runx2 (runt related transcription factor 2): (TS21, RNA in situ) PMID:17481601
- Itih5 (inter-alpha-trypsin inhibitor, heavy chain 5): (TS23, RNA in situ) PMID:21267068
- Nrk (Nik related kinase): (TS23, RNA in situ) PMID:21267068
- Ncam1 (neural cell adhesion molecule 1): (TS23, RNA in situ) PMID:21267068
- Mospd1 (motile sperm domain containing 1): (TS23, RNA in situ) PMID:21267068
- Shox2 (SHOX homeobox 2): (TS22, RNA in situ) PMID:17481601; (TS21, RNA in situ) PMID:17481601; 1 more
- Krtap13-20 (keratin associated protein 13-20): (TS23, RNA in situ) PMID:21267068
- Asb4 (ankyrin repeat and SOCS box-containing 4): (TS23, RNA in situ) PMID:21267068
- Dll1 (delta like canonical Notch ligand 1): (TS23, RNA in situ) PMID:21267068
- Adam12 (ADAM metallopeptidase domain 12): (TS23, RNA in situ) PMID:21267068
- Tmem119 (transmembrane protein 119): (TS22, RNA in situ) PMID:20025746
- Cxcl12 (C-X-C motif chemokine ligand 12): (TS23, RNA in situ) PMID:21267068
- Lpl (lipoprotein lipase): (TS23, RNA in situ) PMID:21267068
- Tmem50b (transmembrane protein 50B): (TS23, RNA in situ) PMID:21267068
- Zfp879 (zinc finger protein 879): (TS23, RNA in situ) PMID:21267068
- Lpar4 (lysophosphatidic acid receptor 4): (TS23, RNA in situ) PMID:21267068
- Runx3 (runt related transcription factor 3): (TS21, RNA in situ) PMID:17481601
- Col1a1 (collagen, type I, alpha 1): (TS23, RNA in situ) PMID:8204907
- Hoxd10 (homeobox D10): (TS21, RNA in situ) PMID:17481601
- Itgb1bp2 (integrin beta 1 binding protein 2): (TS23, RNA in situ) PMID:21267068
- Pitx2 (paired-like homeodomain transcription factor 2): (TS20, knock-in reporter) PMID:17166778
